Gene set: LTK
Organism: Homo sapiens
Source: Harmonizome dataset MSigDB Cancer Gene Co-expression Modules
Set type: co-expressed gene
Association: gene-gene associations by co-expression of genes across collections of microarray samples
Measurement: gene expression by microarray or RNA-seq
leukocyte receptor tyrosine kinase. The protein encoded by this gene is a member of the ros/insulin receptor family of tyrosine kinases. Tyrosine-specific phosphorylation of proteins is a key to the control of diverse pathways leading to cell growth and differentiation. Multiple transcript variants encoding different isoforms have been found for this gene. [provided by RefSeq, Oct 2008] (NCBI Entrez Gene Database, 4058)
Link: http://www.broadinstitute.org/gsea/msigdb/cards/MORF_LTK

Genes (186):
AANAT, ADAM15, ADAMTSL2, ADD1, ADRB3, AGER, AMFR, ANKRD12, AQP2, AQP5, ARAF, ARC, ARSL, ATM, B4GALT3, BAHD1, BCL2, BCL3, CAMK2B, CARD10, CASP2, CCKAR, CCR9, CDK5R1, CLOCK,
CMA1, CNTN2, CRCP, CRHR2, CRYAA, CRYBA4, CSN3, CYP11A1, CYP2A6, DAPK2, DDX11, DGCR11, DGCR6, DOK1, DPT, DPYSL4, DRG2, DTX2P1-UPK3BP1-PMS2P11, DTX4, ECE2, EML3, ENTREP1, EXTL3, F7, FANCC,
FCHO1, FDXR, FES, FLT1, FUT6, GGT5, GPER1, GPR161, GPR17, GPR3, GPR35, GRIK5, GRIP2, GRM4, GSTM5, HAUS5, HMGCS2, HOXD4, HSD17B3, HSF4, HSPB2, HTR4, HTR7, HTT, IDUA,
IFT140, IGHMBP2, IGSF9B, IKBKE, IRF2, IRF2BP1, ITIH4, ITPR2, JAK3, KAT8, KIFC3, KLHL18, KRT32, KRT35, KRT6C, LAIR1, LBP, LOC166994, LSM12, LTK, MADD, MC2R, MICB, MLN, MMP25,
MPP2, MR1, MSX1, MT4, MTX1, MYL2, MYO9B, N4BP2L2, NCKIPSD, NEFL, NEURL1, NFRKB, NKX2-5, NR1H2, NTSR2, NUDT3, ODF1, OGG1, PAIP2B, PAX8, PAX9, PCBP3, PHF21A, PICK1, PIGB,
PIGR, PIK3CB, PLCB2, PLK1, PML, PNMT, PRPH, PRSS16, PSG7, PTP4A3, PTPN5, PVT1, RABGGTA, RASSF1, RBBP8, RBM8A, RENBP, RING1, RPS6KB2, SDC3, SIK3, SIRPB1, SIX3, SLC12A4, SLC13A2,
SLC16A5, SLC22A24, SLC24A1, SLC2A1, SLC2A4, SLC30A1, SLC30A3, SLC4A3, SLC5A2, SLC6A7, SLC6A9, SMPDL3B, SPEF1, SSTR5, SUN2, TBC1D22A, TBX5, TH, TM4SF5, TMEM94, TMSB4Y, TNFRSF25, TNP1, TRA2A, TSPO2,
TUB, TUBGCP4, UBE2D3, UGT2B15, WAS, WDR62, ZKSCAN3, ZNF500, ZNF592, ZNF710, ZNF8
